abnormal plasmacytoid dendritic cell physiology
Mus musculus, Mouse Genome Informatics, Mammalian Phenotype annotations of single-gene genotypes

any functional anomaly of phagocytic dendritic cells that are morphologically similar to plasma cells, but do not express B lineage markers, and produce large amounts of alpha/beta interferons (IFN-/) in response to viral and bacterial stimuli; plasmacytoid dendritic cells are found in the thymic medulla and lymph node T cell areas and are responsible for immune tolerance

Identifier: MP:0008769
Parent terms: is a abnormal dendritic cell physiology

Genes whose perturbation gives this phenotype (12):
- Tlr7 (toll-like receptor 7): Tlr7<em2Anu>/Tlr7<em2Anu> PMID:35477763; Tlr7<em2Anu>/Tlr7<+> PMID:35477763
- Chi3l1 (chitinase 3 like 1): Chi3l1<tm1Eli>/Chi3l1<tm1Eli> PMID:19414556
- Il21r (interleukin 21 receptor): Il21r<tm1Day>/Il21r<tm1Day> PMID:19075398
- Pacsin1 (protein kinase C and casein kinase substrate in neurons 1): Pacsin1<Gt(OST287788)Lex>/Pacsin1<Gt(OST287788)Lex> PMID:22488361
- Cgas (cyclic GMP-AMP synthase): Cgas<tm1a(EUCOMM)Hmgu>/Cgas<tm1a(EUCOMM)Hmgu> PMID:23989956
- Klra17 (killer cell lectin-like receptor, subfamily A, member 17): Klra17<tm1.1Apma>/Klra17<tm1.1Apma> PMID:19075287
- Sting1 (stimulator of interferon response cGAMP interactor 1): Sting1<gt>/Sting1<gt> PMID:23989956
- Tank (TRAF family member-associated Nf-kappa B activator): Tank<tm1Aki>/Tank<tm1Aki> PMID:19668221
- Tlr9 (toll-like receptor 9): Tlr9<m4Btlr>/Tlr9<+>
- Zdhhc2 (zinc finger, DHHC domain containing 2): Zdhhc2<em1Eko>/Zdhhc2<em1Eko> PMID:33488612
- Siglech (sialic acid binding Ig-like lectin H): Siglech<tm1.1Ksat>/Siglech<tm1.1Ksat> PMID:22177923
- Slamf9 (SLAM family member 9): Slamf9<em1Isha>/Slamf9<em1Isha> PMID:31346085
